GO term: negative regulation of natural killer cell mediated cytotoxicity directed against tumor cell target
Species: Rattus norvegicus
Database: Gene Ontology annotations
Description: Any process that stops, prevents, or reduces the frequency, rate, or extent of natural killer cell mediated cytotoxicity directed against tumor cell target.
Identifier: GO:0002859
Synonyms: down regulation of natural killer cell mediated cytotoxicity directed against tumor cell target; down-regulation of natural killer cell mediated cytotoxicity directed against tumor cell target; downregulation of natural killer cell mediated cytotoxicity directed against tumor cell target
Parent terms: is a negative regulation of natural killer cell mediated immune response to tumor cell; is a regulation of natural killer cell mediated cytotoxicity directed against tumor cell target; is a negative regulation of natural killer cell mediated cytotoxicity
Regulates: negatively regulates natural killer cell mediated cytotoxicity directed against tumor cell target
Aspect: biological process
Evidence codes: IDA direct assay; IEA electronic annotation; ISO sequence orthology; ISS sequence or structural similarity

Genes annotated directly (4):
- Ceacam1 (CEA cell adhesion molecule 1): involved in, ISS; ISO
- Havcr2 (hepatitis A virus cellular receptor 2): involved in, ISO
- Klre1 (killer cell lectin like receptor E1): involved in, IDA PMID:12782717
- Tgfb1 (transforming growth factor, beta 1): involved in, IEA; ISO
